# A204

Organism: Homo sapiens
Source: Enrichr library NCI-60 Cancer Cell Lines
Set type: genes highly expressed in a cancer cell line relative to other lines
Resource: http://biogps.org/downloads/

Genes (694):
TMEM260, CDC42BPA, EIF4A1, CDH8, ITGA10, RAPGEF2, REV3L, BCL9, BMP6, ZNF500, CUL7, INKA2, CAVIN3, GSTM5, PENK, CACNA1G, MUC5B, GYG1, PTCD2, SELP, PCBP2, CTBP2, MTMR9, NREP, LRRC49,
SCAPER, MMP16, PNRC1, WDR19, CHD9, GABRA5, TTC28, EFS, UBQLN2, MASP1, GDI1, FBXO21, ERN2, CP, FANCA, HELLS, ADNP2, CLEC11A, LTB4R, GLT8D1, RDH16, KIF13A, CELSR3, NPTX1, HHLA2,
NPIPB15, TUSC3, SHOX2, CIAO3, SLC12A9, CASP10, ABTB2, RRBP1, PDE4B, TM4SF1, ANKRD12, PRKCH, NCOA2, TBX5, HJURP, TMEM94, SEC61A2, NAP1L1, CKAP4, CLDN5, ATP2A2, ELP6, CAPN2, SORBS2, CD44,
PIAS1, POGLUT2, PPAT, ELOVL5, ZNF611, COL6A1, PCM1, EPHB4, DGKB, PTK7, ESS2, CYRIB, STXBP3, PPFIBP1, STK32B, LOC730101, VGLL4, ADGRL1, TRIM66, HS3ST1, MAP3K6, IFT25, DCAF13, NR4A2, CIT,
STK11, SETD1B, CYP2W1, CASR, SERHL2, MFSD11, CDC50B, MTOR, PCDHB13, SNRNP70, SLC17A7, PRPF40A, RBM25, SETBP1, HYAL4, ENTPD5, OSBPL8, GPSM2, KMT2A, FLJ10213, C1orf54, LIM2, RGS17, NEBL, STARD13,
TRIB1, TNFRSF1A, GALNT11, CRH, NFAT5, NRG1, IBTK, JRK, ITGA2B, MYH11, DLG5, EGR1, KCTD13, RPL37A, ATP8B1, ATXN7, CEP152, EXTL2, MAP3K12, PLA2G2D, TENT5A, EFNB3, HMBOX1, MGP, ARHGAP17,
PGF, SIN3B, SMOX, TMEM80, PDGFRA, ADORA1, IL1R1, PTPA, ME3, PDE4A, PCDHA9, ZMYND10, TULP3, IL13, NUCB2, FBXO11, TNK2, TFB1M, COL11A1, SLC35E1, UBQLN4, SRRM2, TCF7L2, ANK2, LETM1,
ZBTB40, STOM, GOLGA8B, TRDN, EXOC7, ZZEF1, GPATCH8, GSN, CHD1L, GOLGA8A, ZNF562, USP34, TRAPPC10, SRSF7, PERP, MAPK8IP3, TUBG2, ALMS1, PPP4R3A, SND1-IT1, KIF25, EIF1, TOM1L2, MID1, GTF2H3,
KRR1, TMEM63A, NACA, PAGR1, H4C4, UGGT2, STX16, RRS1, SKIC8, SFI1, WFDC8, BTD, ZC3H7B, CEP164, TUT4, AKAP8L, PGAP3, SLC25A37, PLCD1, TAOK1, DAB2, MAPKBP1, TNS2, IGF2BP2, TRPM8,
IDS, HNRNPA1, SCNN1A, CLCN2, BRPF1, SLC2A11, TRAM2, TIA1, CAND2, RIN1, TPSAB1, MTAP, AUTS2, MZF1, ZNF839, SLC4A7, SLC25A22, AMMECR1, EPS8L1, ADSS2, SUPT20H, SETD5, BRF1, SREK1, LOC286434,
ETV3, PRUNE2, HEXA, ATN1, PEG3, PTCH1, PABPN1, SYNM, PBX1, INTS6, LAMA2, FARS2, CPAP, PLCH1, PLXNA1, NAB1, MLL4, AGRN, CFDP1, TGFB1, MEG3, TRAK1, NFX1, KAZALD1, PDGFB,
GGA1, SMO, AKAP17A, HCG2P7, PNOC, CLK4, WSB1, ABL1, ADD2, PMS2P2, VPS37A, ZNF337, ZNF518A, DIO3, IDH3G, CEND1, TRPM3, ARHGAP5, INSL5, AHDC1, SLC25A16, CNTRL, MYBL1, COLQ, ITFG2,
RAB3A, LUC7L3, CSF2, POLR1B, SOCS2, SRSF11, STX2, P2RX1, FBXL2, FNBP4, CHD3, PILRB, SCYL3, ATRX, ARHGEF40, LIF, PPEF1, FNDC3A, ITPR3, DTX3, SLC5A3, CSAD, KIF2A, ZNF276, JMJD1C,
ALG13, ZNF804A, VPS13D, SIRT3, CEP250, PLAG1, JAM2, ZNF224, SUCO, PRSS53, RIOX1, TCF7L1, IL18RAP, N4BP2L2, CBX6, KIAA1659, PRKG1, JAM3, PRDX2, TTLL3, APMAP, VAC14, MAP3K19, CACNA1I, KANK2,
LONP2, TRO, PCSK1, PAX5, SPG7, GRK5, RAB4B, MPZL1, ACACB, FGF18, EDN3, ZFPL1, BAALC, GLG1, NBPF10, CDK19, ATP9A, RREB1, TONSL, HCN2, TNRC6B, KIAA0485, CELA2B, MLF1, LGI2,
PRRC2C, MON2, FHIP2B, CROCCP3, ZFAND6, MMP17, RIOK3, ADARB1, DBF4B, TRPC1, CACNA1A, POLQ, DLK1, IPO9, NRN1, S100A4, GCNT4, EXTL1, PRR11, WWP2, NF1, MRPL39, CHST5, PAPPA, SRRT,
COX4I1, LTBP4, ABCB9, GNAS, ALDH7A1, HNRNPA3, NTRK3, IKBKE, PTMS, GOLGA3, SEMA6B, RTN2, TFAP2A, MAST2, THBS3, ZNF292, PMS1, SIX5, ARID1A, IFT74, RSRP1, NOTCH2NLA, MMUT, NPAS2, TANC2,
NCKIPSD, SCG2, RYR3, HNRNPDL, HFE, ZFHX3, PKN2, GOSR1, URI1, TCAP, SIDT2, KLF6, SCARB2, GPX7, NISCH, IFT57, NAB2, HNRNPL, TGFB3, TOB2, FAM107A, SMARCC2, STAG3L1, DST, SNHG3,
TECPR2, ALDOB, IL18R1, TNFRSF25, ANKRD28, OGA, RUFY3, NUMA1, NPIPA1, CCKBR, RACK1, PRRC2A, TARBP1, TBC1D8, ATP10A, MYO1C, OR1F1, SH3PXD2A, IL12A, EMC1, NDFIP1, PMFBP1, MOK, STC1, PTPRO,
CIC, ROBO1, ADISSP, SFPQ, DDX28, NBEA, AP1G2, PTGER4, SLC26A10P, MTMR11, SPTSSA, ANKRD36, KCND3, ZNF609, SPEN, NFATC4, NUMB, PPP6R2, LOC220594, APLP2, TXNDC15, SOX9, HSPG2, KHDC4, TNPO2,
PCDHGB5, ZNF721, SGSM2, GOLGA4, FAN1, PRKAA1, HPD, NPTXR, POGZ, CCNL1, DLC1, ZNF160, SCARB1, ZNF221, PITPNC1, ADPGK, NFIB, PNN, MEOX2, SCAF4, KCNMB4, KLK13, ANK1, TPPP, CSGALNACT1,
PTCRA, DALRD3, RFPL3, SNTB2, HAP1, INO80D, AQP7, APLNR, HUWE1, KDM6B, RNGTT, FKBP11, ULK2, LXN, UBE3A, TNC, GPR173, MYH15, HECTD4, PDIA5, ATG16L1, BEAN1, KANK1, CALM3, CAT,
PRKACG, ZMYND8, GTSE1, KIFAP3, LPGAT1, H1-4, LOC150759, FUBP1, ZIM2, DCUN1D2, GABBR1, MTM1, VPS45, NDRG4, BMERB1, IL11RA, PDE4C, LMF1, SIPA1L1, SNAP25, MYT1, COL1A1, KTN1, CXXC4, CRELD2,
FAT1, PLCB3, ZDHHC17, NPFF, IGL, PNISR, SLC38A2, CYP3A4, ADAM28, LOC100272216, TAF9B, MPPED2, ALDH8A1, MYH2, LRTM1, PGAP4, BIN3-IT1, ATF5, HGF, MTCL2, SNAI2, DMWD, SPN, YJU2B, C5orf15,
TIPARP, PDE4D, IL1RAPL1, ZNF783, PKD1, SEC14L2, COA1, FLJ42627, TTC3, AGAP2, KCNMA1, FIP1L1, CYP1B1, RBFOX2, PGAP1, FGFR1, RBM5, FAM193A, EEF1AKMT3, DIRAS2, NPY2R, SLC2A9, RIPK4, ZNF638, GON4L,
GPR162, PIGZ, ZNF24, ATF6B, PDS5B, TAF1C, RUFY2, DLX2, PHKA2, ERG, MYOF, DDR2, ALPK1, FER1L4, KRI1, LOC399491, RBFA, MEF2A, USP22, DBT, GRIA2, ZRSR2, RBBP6, TSPYL2, HOXC6,
TRA2A, HUNK, NKTR, PSD3, CCNL2, CLU, GP1BB, TCAF1, FANCC, KIF13B, SUGP2, PRP4K, PKIG, CA11, PIAS3, MPP2, KNTC1, FBXW12, APOBEC3F, OGG1, CDC25B, HMGCR, DCLRE1C, SUSD5, MZT2B,
VCPKMT, SHFL, RSU1, PPIP5K2, KHDRBS1, TBX2, RPLP2, LRRFIP1, ANKRD36B, SLC6A16, SSBP2, C2orf68, SIX1, IFT27, DICER1, SPDEF, DCLK2, SMAD6, MERTK
